Organism: Mus musculus
Source: miEAA, GO Annotations indirect mature

microRNAs (24):
mmu-let-7b-5p, mmu-miR-1188-5p, mmu-miR-122-5p, mmu-miR-124-3p, mmu-miR-125b-5p, mmu-miR-138-5p, mmu-miR-142a-3p, mmu-miR-155-5p, mmu-miR-15a-5p, mmu-miR-1903, mmu-miR-1970, mmu-miR-211-5p, mmu-miR-214-3p, mmu-miR-24-3p, mmu-miR-26a-5p, mmu-miR-27a-3p, mmu-miR-27b-3p, mmu-miR-30e-5p, mmu-miR-324-3p, mmu-miR-324-5p, mmu-miR-340-5p, mmu-miR-503-5p, mmu-miR-599, mmu-miR-761

microRNA set: regulation of cellular senescence (GO:2000772)
